Organism: Rattus norvegicus
Source: Gene Ontology annotations
Aspect: biological process
Evidence codes: ISO sequence orthology

Genes annotated directly (3):
- Tnip3 (TNFAIP3 interacting protein 3): involved in, ISO
- Lrrfip2 (LRR binding FLII interacting protein 2): acts upstream of or within, ISO
- Ticam1 (TIR domain containing adaptor molecule 1): acts upstream of or within, ISO

Further genes annotated to more specific terms (8):
Cd274, Cd300lf, Irf3, Prkce, Rab11fip2, Ticam2, Tlr4, Tlr6

GO term: MyD88-independent toll-like receptor signaling pathway
A toll-like receptor signaling pathway not relying on the MyD88 adaptor molecule. Toll-like receptors directly bind pattern motifs from a variety of microbial sources to initiate innate an immune response.
Identifier: GO:0002756
Synonyms: MyD88-independent TLR signaling pathway; MyD88-independent toll-like receptor signalling pathway
Parent terms: is a toll-like receptor signaling pathway
Child terms with annotated genes: TRIF-dependent toll-like receptor signaling pathway (7); TRAM-dependent toll-like receptor signaling pathway (3)
